# vegetative growth: increased rate (galactose)

Organism: Saccharomyces cerevisiae S288C
Source: Saccharomyces Genome Database phenotype annotations

Genes whose perturbation gives this phenotype (3):
- RKR1 (ubiquitin-protein ligase RKR1): null, classical genetics PMID:27033550
- RQC2 (Rqc2p): null, classical genetics PMID:27033550
- YNCG0041W (tRNA-Lys): null, systematic mutation set PMID:24453985

Parent terms: is a vegetative growth: increased rate
